multicellular organismal reproductive process
Homo sapiens, Harmonizome dataset GO Biological Process Annotations

The process, occurring above the cellular level, that is pertinent to the reproductive function of a multicellular organism. This includes the integrated processes at the level of tissues and organs. (Gene Ontology, GO_0048609)

Link: http://amigo.geneontology.org/amigo/term/GO:0048609
Set type: biological process
Association: gene-biological process associations from curated gene annotations
Measurement: association by literature curation

Genes (472):
ACE, ACE2, ACOX1, ACR, ACSBG2, ACSL4, ACVR2A, ADAM18, ADAM28, ADAM29, ADAMTS1, ADAMTS2, ADCY10, ADCY7, ADCYAP1R1, ADGRG2, ADIG, AFG2A, AFP, AGRP, AK7, AKAP14, AKAP9, AKT1, ALKBH5,
ANGPT2, APOB, APOL2, ARG1, ARID4A, ARID4B, ASF1B, ASPM, ASZ1, ATAT1, ATP1A4, ATRX, AVP, AVPR1A, AXL, AZIN2, B4GALNT1, B4GALT1, BAG6, BCAP31, BCL2L1, BCL2L10, BCL2L11, BCL2L2, BCL6,
BIK, BIRC3, BMAL1, BMP15, BMPR1B, BOLL, BRCA2, BRD2, BRDT, CABS1, CADM1, CALR, CALR3, CATSPER1, CATSPER2, CATSPERB, CATSPERD, CATSPERG, CATSPERZ, CCIN, CCL2, CCNA1, CCNB1, CCNI, CCT6B,
CDC25C, CDK16, CDYL, CELF3, CEP131, CETN2, CHTF18, CIMAP1A, CIP2A, CIT, CLDN11, CLOCK, CNBD2, CNR1, COMT, CREB3L4, CREBRF, CREM, CRTAP, CTDNEP1, CTSH, CTSV, CYLC1, CYLC2, CYP11A1,
CYP17A1, CYP1A1, CYP26B1, DAZ1, DAZ2, DAZ3, DAZ4, DAZAP1, DAZL, DBH, DDO, DDX20, DDX4, DEDD, DEFB118, DIAPH2, DIAPH3, DMC1, DMRT1, DMRTA1, DNAH9, DNAJA1, DNMT3A, DNMT3L, DPCD,
DRC7, DRD1, DRD5, DSG1, DSG2, DUSP13B, DYNLL1, DZIP1, E2F1, EDDM3A, EDN1, EDNRA, EGFR, EIF5A2, ELL3, ERCC1, EREG, ESR1, FAM50A, FANCD2, FANCF, FANCL, FKBP6, FMN2, FOXA3,
FOXJ1, FOXO3, FSHB, FSHR, FST, FSTL3, FUOM, GAL3ST1, GAMT, GATA4, GDF9, GGN, GGNBP2, GGT1, GHRHR, GJA10, GLI1, GMCL1, GNAQ, GNRH1, GRIN1, H1-1, H1-6, H2AX, HERC2,
HERC4, HERPUD2, HEXB, HMX3, HORMAD1, HOXA10, HOXA11, HOXA9, HPGD, HSF1, HSF2, HSF2BP, HTT, IFT81, IGF2R, IHH, IL4R, IMMP2L, ING2, INPP5B, INSL3, ITGA3, ITGB1, JAG2, JUNB,
KASH5, KATNAL1, KDM2B, KHDRBS3, KIT, KLF17, KLK14, KMT2B, KMT2D, KPNA6, KRT9, LEP, LGR4, LHCGR, LIMK2, M1AP, MAEL, MAK, MARF1, MAS1, MBD2, MCM8, MCM9, MEA1, MED1,
MEI4, MEIG1, MEN1, MERTK, MICAL2, MLH1, MMP19, MORC1, MOV10L1, MSH4, MST1, MYCBP, MYCBPAP, NANOS2, NANOS3, NCOA1, NDC1, NDRG3, NHLH2, NLRP14, NME5, NME8, NOBOX, NODAL, NOS3,
NOTCH1, NPAP1, NPAS1, NPAS3, NPFF, NR0B1, NR2C2, NR2F2, NR3C1, NR6A1, OAZ3, ODF1, ODF4, OR7C1, OVOL1, OXT, OXTR, P2RX1, PAFAH1B2, PAFAH1B3, PAIP2, PAQR5, PAQR7, PAQR8, PARN,
PATZ1, PAX5, PCDHGA4, PCDHGA9, PCYT1B, PGAM2, PGM3, PGR, PHC2, PIAS1, PIWIL2, PIWIL3, PIWIL4, PLA2G6, PLEKHA1, PMCH, PPAT, PPP1R1B, PRDM1, PRDM9, PRDX3, PRDX4, PRKACG, PRKAG1, PRM1,
PRM2, PROK2, PRSS21, PRSS42P, PTEN, PTGS2, PTPN11, PTTG1, PXT1, RACGAP1, RAD18, RAD21L1, RAD23B, RAD51C, RARA, RBMY1B, RBP4, REC8, RGS2, RHOXF1, RNF114, RNF151, ROPN1B, ROS1, RPL10L,
RPL39L, RPS6, RUVBL1, RXRA, RXRB, SBF1, SCMH1, SEMG1, SERPINA5, SERPINF1, SETX, SFMBT1, SGPL1, SIAH1, SIRT1, SKIL, SLC22A16, SLC2A14, SLC6A4, SLC9C1, SLCO4C1, SMAD1, SMCP, SOD1, SOHLH1,
SOX17, SOX30, SOX8, SOX9, SP1, SP3, SPA17, SPAG11B, SPAG16, SPAG4, SPAG9, SPATA16, SPATA19, SPATA2, SPATA20, SPATA22, SPATA24, SPATA25, SPATA31A3, SPATA31A5, SPATA31A6, SPATA31A7, SPATA31C1, SPATA31C2, SPATA31D1,
SPATA31D3, SPATA31D4, SPATA31E1, SPATA32, SPATA6, SPATA9, SPEF2, SPIN1, SPIN2A, SPIN2B, SPIN3, SPIN4, SPMAP2, SPMIP6, SPO11, SRC, SSTR1, SSTR2, SSTR3, STOX2, STRA8, STYX, SUN5, SYCE3, SYCP1,
TAC1, TACR1, TAF4B, TAF7L, TBATA, TBP, TBXT, TCFL5, TCP11, TDRD1, TDRD12, TDRD6, TDRD7, TDRD9, TDRKH, TDRP, TESK1, TESK2, TESMIN, TEX15, TEX19, THRA, THRB, TIMP4, TK1,
TMED2, TNFAIP6, TNP2, TOB2, TP63, TRIM27, TRIP13, TSGA10, TSNAX, TSNAXIP1, TSPY2, TSPY4, TSPY8, TSSK3, TSSK4, TUBD1, TXNDC2, TXNDC8, TXNRD3, TYRO3, UBE2A, UBE2B, UBR2, UMODL1, USP42,
USP9X, USP9Y, UTP14C, VCX, VDR, VIPAS39, WDR33, WDR48, WFDC2, WIPF3, WNT3, XRN2, YBX2, YBX3, YY1, ZFP41, ZGLP1, ZNF148, ZNF296, ZNF35, ZNF541, ZSCAN2
